Organism: Homo sapiens
Source: Harmonizome dataset InterPro Predicted Protein Domain Annotations
Set type: protein domain
Association: protein-protein domain associations by sequence similarity to domain signatures
Measurement: association by computational motif search

Genes (13):
- CXCL1 (C-X-C motif chemokine ligand 1)
- CXCL10 (C-X-C motif chemokine ligand 10)
- CXCL11 (C-X-C motif chemokine ligand 11)
- CXCL13 (C-X-C motif chemokine ligand 13)
- CXCL2 (C-X-C motif chemokine ligand 2)
- CXCL3 (C-X-C motif chemokine ligand 3)
- CXCL5 (C-X-C motif chemokine ligand 5)
- CXCL6 (C-X-C motif chemokine ligand 6)
- CXCL8 (C-X-C motif chemokine ligand 8)
- CXCL9 (C-X-C motif chemokine ligand 9)
- PF4 (platelet factor 4)
- PF4V1 (platelet factor 4 variant 1)
- PPBP (pro-platelet basic protein)

Gene set: CXC chemokine, conserved site
Link: https://www.ebi.ac.uk/interpro/entry/IPR018048
